vacuolar proton-transporting V-type ATPase complex assembly
Candida albicans SC5314, Gene Ontology annotations

The aggregation, arrangement and bonding together of a vacuolar proton-transporting V-type ATPase complex, proton-transporting two-sector ATPase complex that couples ATP hydrolysis to the transport of protons across the vacuolar membrane.

Identifier: GO:0070072
Parent terms: is a proton-transporting V-type ATPase complex assembly
Aspect: biological process
Evidence codes: IBA biological aspect of ancestor; IMP mutant phenotype

Genes annotated directly (4):
- CAALFM_C209290WA (uncharacterized protein): involved in, IBA
- CAALFM_CR03430WA (uncharacterized protein): involved in, IBA
- VMA6: acts upstream of or within, IMP PMID:29522815
- VPH2 (Vph2p): acts upstream of or within, IMP PMID:29522815
